sarcoma cell
Homo sapiens, Harmonizome dataset TISSUES Text-mining Tissue Protein Expression Evidence Scores

A malignant neoplasm cell arising in tissue of mesodermal origin, as connective tissue, bone, cartilage, or striated muscle. (BRENDA Tissue and Enzyme Source Ontology, BTO_0001207)

Set type: tissue
Association: protein-tissue associations from automated text-mining of biomedical literature
Measurement: association by text-mining

Genes (1645):
PTH EWSR1 MMP2 FLI1 MMP9 TP53 PTHLH G3BP1 FN1 BGLAP MMP14 ALPL ALPG ALPP PLG PLAU TIMP2 CASP3 SS18 AKT1 SEBOX TNF JUN MMP1 BAX
TIA1 TGFB1 RHD MMP13 TIMP1 VDR SEMG1 IGF1 MDM2 IL1B IGF1R HRAS RUNX2 ANXA5 PARP1 CDKN1A TNFSF10 SPP1 PABPC1 MMP7 IL6 CCND1 FOS YBX1 PON2
SRC MTOR BMP2 H2AX TSPO RECK POLR3F CASP8 ABCB1 HDAC9 RB1 TNFRSF11B IL1A PTH1R VEGFA MCRIP2 EIF2S1 BCL2L1 CASP9 PTGS2 RTN4R CD44 TDRD3 MAPK8 BIRC5
FGF2 ABCA1 SSX1 ACP3 FLNA CDKN2A FURIN COPB2 CALCA BCCIP RAC3 RAC1 TFPI2 STX18 KRAS CDK4 XRN1 SERPINE1 PTCD3 STAT3 TMEM161A EIF4E DCP1A IGFBP5 CHRNA4
SCARB1 LAMP1 DHFR EGFR ITGA2 NFKBIA FASLG SPARC STAT1 NR3C1 CDK2 MMP3 NOS2 ELAVL1 BECN1 FUS INS DCN RBM42 PLAT LPL SOD2 LOX NRAS PHEX
ESR1 CD99 HIF1A RASA1 RTN4RL2 IFNA1 SDC2 VCL TOP1 ADCY2 ALB RB1CC1 ATM ROCK1 USP10 APOE CARD17P SCG3 IGFBP3 HSPA4 ZNF395 IL2 MAP3K5 RDM1 ZHX2
ADAMTS4 JAK1 RAD51 MPZL1 SP7 HSP90AA1 IBSP SOST CCNB1 ACAN SUGT1 SGCD BMP1 DCP2 MMP10 RAB6C LDLR TRIM44 CD9 H3-7 IGFBP6 ICAM1 COL13A1 H3-3B H3-3A
PDGFB ITGA11 XIAP CCN1 MATN3 GJA1 FGF1 CTSB GPI ADAMTS3 ADAMTS9 EGR1 IGF2 ANPEP CHEK1 ZNF43 BMP7 TNC CAT GNRH2 JAK2 MYOD1 DDX6 GLI2 PLK1
CENPC CDC42 AMFR HLA-B HPSE ROCK1P1 GLB1 CDH2 MET CREB1 POLI TIAL1 SSX4 SSX4B POT1 EZR PTCD1 TXN HAS2 CD4 BGN CSN1S1 VAMP4 CDK6 SH2D1B
WDR48 TNFSF11 H2BC26 H2BC18 H2BC9 COL1A2 H2BC5 HPRT1 MYO5A TCF25 H2BC1 LAMTOR1 DECR1 S100A4 ARPC1A INSR LPA CXCL12 ETV4 FGF23 MYC ACTG1 SPATA13 TF CDK1
SH3D19 GHR CD36 SCARB2 H2BC7 H2BC4 TARDBP TYMS DNTT CXCL6 CSF2 CDH1 MAPK3 TLR4 DNAH8 HPX TGFB2 EIF2AK3 MIR145 FZD10 TYK2 CENPV LSM14A JUP GSTM4
MYOG FADD H4C3 H4C2 H4C1 H4C6 H4C5 H4C4 H4C12 H4C11 H4C9 H4C8 H4C15 H4C14 COL1A1 IFNB1 H4C13 H4C16 CALM3 SOX9 CALM2 CALM1 GPR176 ARHGAP31 DDX19B
PPARG NACA3P SP1 TOMM34 ZNF384 MMP16 TIMP3 ESS2 STAT2 KLRK1 DRAM1 BMP3 NLE1 CCN2 ATG5 TNFRSF10B MTBP RAD52 CIITA EIF4G1 POM121L7P ADAM12 HMGN5 F3 SSPN
HDAC1 LSM14B OSM USP1 GATD3 P2RY2 SAMD4A ITGBL1 IGHV3-30 PTEN PHC3 PTPN3 TMBIM6 TFAP4 PAX3 OS9 ADAMTS5 SERPINB2 AP2A1 RNASEH2A ELANE ESR2 CEL PXN VCAN
AXIN2 ATF2 PCNA GSTA1 CDO1 ATG7 ALOX5 SERPINE2 PLOD3 HGF ACTB NPTX2 HMGB1 TFRC HDAC4 TNFRSF10A THBS1 AFAP1L1 MRC1 COL24A1 PRKDC GSTA2 PTGDS TLE1 TERT
CXCL8 MBD3 AURKB ANXA2 HAMP SIRT1 PRR11 MCRS1 CAPRIN1 KCMF1 ISG20 MAPK9 VCP PPP1R15A CCL2 ETV1 MYEF2 EIF2AK4 DYRK1B CTSD GSTA3 AXL WNT5A GSTA4 ECT2
SLC40A1 SEC14L1 BMI1 CALCR FBLN5 AIFM1 APOB LRP5 ILK BCL2 ETS1 LAMC1 CTSS WASF1 COL2A1 RASD1 FDPS NIBAN2 TIAM1 CCR1 TBX1 IGFBP4 COL11A2 CA9 RHPN1
NUCLEOLIN PON1 GLI1 CLTCL1 KLHL25 TNFRSF1A DKK1 LGALS3 IMPDH2 RAP1A CHERP YY1 IRF1 SLC52A2 TLR3 MMP17 TSPAN4 IKBKB DMD CTRL STX6 KNG1 ARFIP1 SQSTM1 OGN
TSPAN1 ECD NGF USF1 IL10 P4HB MED31 MSN ERN1 FBXO9 EIF3CL WRN HDAC6 PLA2G1B CXCR4 CCL8 LOXL3 GDF2 RGS2 IL18 ARSG FLT1 DNMT3B COL11A2P1 BMP4
PDCD5 PTGS1 CHRNA1 LUM ING2 WRAP53 VSIR SDC1 APAF1 COPS3 ENDOG APOA1 LTBP3 RNASEL BIRC3 CASC3 CD226 NABP2 ENO2 CAV1 TMOD4 GLMP AKAP12 EDNRA LPAR5
HDAC11 TRIO RAD51C ROCK2 HSPA1A AP3M2 GAPDH ADAMTS1 CENPB EIF4EBP1 PDGFRB ABCC3 FTL KCNN1 WNT3A B3GAT1 LIG4 SCG2 HEY1 LRRN3 RPSA MBOAT2 HAS1 GYG2 CCL13
FPGS ITGAM FTH1 CGB7 P2RX7 DBH HSP90B1 RPS6KA1 KCNN2 APOL6 IFIT1 CGB5 B3GNT6 ERBB2 BCL2L11 SGCA TMPRSS15 RIGI MRM2 FTSJ1 SYNCRIP TKTL1 KDM1A MAPK14 EDNRB
ZBP1 CDKN1B AP2B1 COMP ABCG1 NGFR PRRC2A ULK3 PROM1 BTN3A3 RPL26L1 ZNF253 PDE7B ID2 CGB3 CGB8 SDC4 KANK2 KCNN3 DHX36 WEE1 LHFPL6 FTSJ3 ENO1 NANOG
MTMR12 MVP IRS1 GAK E2F1 PNPLA4 CHST11 GRIN3B FGFR2 PPARA ASRGL1 HGS RPS16 MFN1 PTBP2 ANTXR1 G3BP2 HSPD1 ARHGAP25 GSTT2 LIG3 NID1 DDX42 SERPINB10 ING3
CCN3 ASNS LAMC2 ITGB1 CCNG1 CCR5 ZMYM3 GSTT2B ODC1 THBS3 RDX EIF3C ADAMTSL1 MSC CD34 DCK PLA2G2A NR0B1 TUG1 EZH2 PGAM5 RELA RUNX1 DUX4L6 ATF6
PRDX5 NOTCH1 PTPN11 SRP9P1 SRP9 ITGA4 CASP6 HNF4A JDP2 EPHA2 ANGPTL2 CCN4 LYN PHLDA2 THY1 CASP7 GADD45A STAG2 FGFRL1 RPS3 ITGA3 ACTA1 CREBBP MTF1 DUX4L8
DOK2 BTN3A2 ITGA6 CD63 MIR183 ITGAV AGER CDON SNHG12 SNIP1 MTAP CHRNE MIR190A AGO2 CSK KIF5B IL4 DVL3 MAGEA10 CD55 CD248 TOMM20 CREB5 SMAD2 LAMB2
TH GPC3 PTBP1 MGP GAGE1 BMP5 CTSL UNC50 TKTL2 ENAH SLC25A16 RAB27A MSTN MMRN2 EIF2AK1 KDM4D TYRO3 MPG TLR9 CCL15 DAXX MYD88 XAGE1B P3H2 PGK1
DNASE1 MUSK MYBL2 GAB1 SSX3 TLR2 F2R WIZ RUNX3 CENPS PBK VCAM1 SMPD2 VWF CCL3 C19orf48P HSPA1B PRMT1 ZYX DSG2 HAT1 MMS19 MAP4 OSR2 MGAM
SPATS2L RALA CALR CSF1R THRSP ERG MIR17 CTSK RAC2 TGFB3 GNG12 B4GALNT1 LIMK1 XBP1 CHGA BAIAP2L1 SUCLG2 DDR1 ZBTB7A LDB3 HSPG2 TNFAIP1 EDN1 FGFR1 MGAT5
ARID4A CANX CARMIL1 PRF1 NOTCH2NLA RIPK3 PDZD4 APBB2 UTRN RTKN NOTCH2 MYBBP1A MPO WT1 PLET1 CD80 KCNIP4 ABCG2 CNR1 ZBTB18 FBN1 MAP2K1 EIF4H ERVW-1 PLK4
BCAR1 HDAC5 DAZAP2 RIPK1 MMP15 HBEGF LGALS4 PSMC6 JUND BMF CDC25A F2 DNASE1L3 LAMA4 SP110 RPL7P32 RPL26 MERTK IGFBP1 SLC7A5 NHERF1 MDK EPHB4 MICB SDCCAG8
LYZ HHAT C8A ADRA1B ADRB2 HRH1 ADORA1 PGR PAX7 TNK2 APLP2 SLC25A37 SLC10A3 RPS5 RGS8 SLC10A6 BBC3 SLC10A4 MDM4 PRPS1L1 WDR20 GGH PDGFC MYF6 PIGF
PRPS1 RAPSN TRIM24 PTK7 RRAS2 MLNR EPHA3 MMRN1 ADGRE5 ITGA7 ACOT1 SSTR5 GYG1 TNFRSF10C EEF1A1P6 SFRP5 SIM1 SST CLSPN MIR130B SFRP1 SKP2 FAXDC2 TMSB15A KCNA5
CD177 ADRB1 MAP3K14 FADS1 SRSF1 IFIT2 PVR HNRNPA1 XRCC2 MYOCD PRELID1 CEACAM1 UHRF2 TRIM5 XPR1 ARHGAP24 CETP CTSG BARHL1 RNF17 MYCN APRT VAMP7 P4HA1 PACSIN3
GOLPH3L SREBF1 PEF1 FERMT2 XAF1 LAMA5 MMP26 MGST1 LAMB3 TMPO CASP8AP2 KIF2C TENM2 ACVR2B ZRANB2 GCA ETF1 NNAT ATF4 METAP2 AR RPLP1 MDC1 SH2D3C WFDC1
RHAG NAP1L4 CENPA SMARCA4 DSP SFRP2 COL11A1 HLTF PAWR SERPINB1 NAB1 BCL2L13 CAPN5 TES GBP2 LYRM1 JAM3 MAP3K2 TLK1 MMP25 KRT75 FBLN1 CD53 LOXL2 TBX22
ARID5B GPC5 CDKN2C PDLIM5 EMILIN1 SRF LPAR3 NF1 PLCD1 TNFAIP3 PIAS2 ATP1B4 TLCD3A TNS1 EXOSC8 NME1 NT5C2 GRB2 IGLV2-8 NKX6-2 LOXL4 BCKDHB GHSR ABCB5 UTS2R
HNRNPD DPYSL3 CXCL14 FCF1 MRPS7 UTS2 EPS15 GRM8 AARS1 KAT2B SMARCB1 F9 IRS2 ATP2A2 EEF1A1 CSPG4 XAB2 PLD2 PDZK1IP1 TMSB4X EIF3M GRIA4 GRN RPIA DVL2
WNT2 MICA GNA15 CARM1 CCND3 GNA11 ELAVL4 SUOX TAF15 CTNNB1 ZNF77 DDIT3 ENG COL14A1 CA2 CPEB1 SET CIRBP NACC1 GCNT4 ELAVL2 FOXO1 BAG5 KDM4B RPH3A
SFMBT1 CYP4V2 MB PTPRN KHSRP MYCL VAMP8 COL19A1 ESD LRIG1 BRCA2 ARHGEF2 ATXN2 SETBP1 MIR93 SLC28A2 CELF1 CPEB4 BRD3 PIF1 CT45A1 PIK3CA SERPIND1 TDP1 GPC1
SERBP1 TSPAN2 IFNA2 PACS1 ANGPTL1 XRCC3 TNIK CDK19 IL15 BIRC6 PITPNM1 HNRNPA3 SLAMF6 TERF1 CCND2 GCNT1 SCYL1 TAPBP EIF4A3 PI4KB SLC29A3 ADRA2C KMT2A GCNT2 EIF4B
EIF4A1 RPL30 UBASH3B MAGOH PQBP1 MUC15 STAU1 DDX39A LSM1 PCSK6 RACK1 CKM CPE SLC1A3 METAP1 PRPS2 ELN SGCG ART3 ATE1 SLC10A1 MAGOHB ASPN RAB3GAP1 RXRA
SLC35B2 DVL1 MAEL PUM2 EDAR MAEA ELOC PUM1 MX2 EIF3F PIDD1 HIVEP2 DERL1 MSI2 UFD1 DDX1 CAMKV KLK4 NOTCH3 PMAIP1 SLC1A2 KDR CAPN7 DACH1 UBQLN2
MIR21 STX7 RAD17 TFAP2B CTNNA3 ADAMTS20 HSD3B2 ADA SGPL1 SFTPA1 STX3 ITM2A PYY DAG1 NME3 NME4 DNASE2 BDKRB2 SPAG5 MYF5 PLAGL1 FASN CTNNA2 ADK DNMT3A
TFE3 NOTCH4 FZD1 TRAF3IP2 VEGFD FADS2 BDKRB1 MZF1 PEX14 CD81 IPO9 DES EDN3 DGCR8 HAS3 SCN3A PID1 SV2C KCNMA1 SLCO4A1 SSTR3 MIRLET7E CYP2J2 ARHGEF1 SLCO1C1
CHAD ADRA1D SMARCE1 FER PYGB UAP1 PYGL GSS PYGM PDGFRA GRIK4 TFAP2A MLN DNM2 RPL32 ADAMTS16 EYA3 CBX3 CDC37 SMARCA5 CIDEC LIFR XPO1 CAPN2 GPR78
UCN2 IFNA8 CHST15 PRC1 ITPR3 MBD4 ULBP2 ADRA1A CYP17A1 PYROXD2 MX1 ADAR TAT ETV5 SH2D4B STOML2 ZIC1 PNPLA3 EEF1B2 RARB MLC1 DCTD GYPA CHST10 DNMT1
RHEB TGFBR2 PEG3 ENPP2 FZD3 RNASE2 SMUG1 AOC3 LCTL CRK FGFR4 DAND5 ZEB2 STK24 SNAI2 ACVR2A EFNA5 HS3ST1 PRL PCDH7 NPY LIPI CBX5 SYCN MATN1
EEF1D ARPC5 FIP1L1 ANG ELAVL3 TOP2A NFIB AHCY FOXP1 HLA-DMA MCC COL3A1 BCL2A1 ACHE TSFM NFIA KLF2 IGHV1-2 TNFRSF14 CREM U2AF2 FRS2 ARID1B YES1 LTBR
ADD1 SMARCA2 REST PTK2 CA13 HNRNPK LPP ARSH CUL2 YEATS4 SGK1 TAGLN EIF5A ACOX1 P3H1 APOBEC3B CYP20A1 BCOR DIABLO PLA2G6 ELOB ATRX MECP2 BCL10 ZKSCAN7
MCM7 PDCL2 GGA3 CNGA1 ASAH1 PPP2R3A TFEC EIF5 SIGLEC10 KRT6B ANO2 SYT3 C5 CLDN3 AP1M2 RPS6 CCT5 ULBP1 XRCC4 DNASE1L1 ADGRG1 RBP3 CAPN3 AP2M1 FXR1
BICD1 VAMP3 CNP SGCB MAGEC1 SGCE MAGEA4 JARID2 SON RXRB RAB3D GLS GGA1 HELB CACYBP PNPLA2 PLEK CNN1 PRKCD STEAP1 ZC3H12A CLDN4 AAAS TNFSF9 TBXAS1
ATG4B JAG1 MC1R ERCC6 PHLDA1 WNT2B DKK2 SYTL4 SRSF3 STK26 FRY FXR2 DENND2B PAM MORF4 USF2 PIR NBPF10 MLX CSNK2B ANGPTL4 RRM1 PIAS4 AICDA XYLT1
LTA MIR100 IFT88 MMP28 POPDC1 GLS2 WNT8B RBMS2 HDAC2 IGF2BP1 OXTR PLS3 PCBP2 RFC2 KRT15 MAGEA1 IHH SRSF2 ADGRG6 CASP10 HINT1 KRT6A COL9A1 SAG HMBS
RAB27B SMN2 CDSN HDGF SYNJ1 MKNK1 SKP1 ZFP36L1 CFD LCMT2 CHGB TFEB KPNA2 VEGFC TRNAU1AP AMBP ZNF629 ZNF763 ZNF501 PEX19 TNFRSF13B ZNF569 PDE1C CREBZF USP18
CISD1 RASSF3 PLAA SOX21 MIR31 SCN8A TRIM47 IL6ST NPAS4 KCNA4 DLL1 ZNF44 E2F4 KHK SCUBE3 IRF6 SREBF2 SYT7 REEP5 MED14 KLF6 ATG14 RARS1 MIR22 LONP1
DKKL1 TOPORS ANXA7 MEA1 SCN10A MLPH KCNA3 IRF4 PATZ1 ZNF436 VIM AKT2 BCL6B MSI1 ARHGDIB HLA-A DHPS DAP3 OGT AFP ITGA2B CDKN2B CCNH DSC2 TXN2
WNT10B VLDLR GNRH1 ABCC2 PSMA2 LTBP2 SOX4 WNT11 CDC20 RPN2 CBX2 RPS19BP1 PRAME COL5A1 CPLX2 IFI16 MEFV MIR133B SHOX ZFX SLC39A8 BCR TMEM245 BCL11B HSD17B4
PDCD4 SULT1A3 CCKAR SLC67A1 ZFP36 LRP6 SGSH EPAS1 DOCK4 UQCRC1 PCCA PAF1 SNAP23 PARVA TYMP LIG1 ST13 MLKL ID1 MMP19 GRIN2D SERPINC1 IDH1 PDE7A SULT2B1
NOG SGCZ RASIP1 CCKBR SASH1 HLA-G LGALS3BP TRAP1 PPP1R12A NAV1 RO60 TWIST2 CHMP1A TDP2 PRMT5 EFNA1 KMT5C CHST3 NHP2 DYNLRB1 AGO1 TWIST1 TACSTD2 EVL EXTL2
KRT5 HK1 MECOM MXD3 TUSC3 ROR2 NUMBL CLGN HDAC3 CTNNAL1 PSMC5 COA8 RBM14 FGF11 BMP6 PRMT6 CAPN6 SMG1 RHOJ NCS1 FAIM HMGA2 COL10A1 BIRC7 MSX2
KLF10 RET MRPL58 MIR217 RLIM KLK15 RALBP1 LIPE MED19 LDHA GOT2 TNFSF13B IFITM2 HINFP CCNF TSN CETN1 ACTN1 MSH2 PROS1 SERPINB6 SIAH1 CUL4B MUS81 APP
CD82 DYNC1H1 SYN3 CDC25C MTX2 DUS2 SLC75A1 FMOD GDF15 PRIMA1 CXCL5 OPRM1 SLC22A3 ACTN2 GRB7 SOX10 PTPN12 CD83 MAP3K20 EPHB2 DSC3 NEU2 PDE1A NSF DAPK2
TGOLN2 MAPT SNW1 GNAQ ENOX1 SSR2 HRH4 LZTS1 HSPA5 ADORA2A CD6 GPANK1 KCNJ8 PRODH ULK1 RASSF1 SERPINA5 SPRY1 MT3 SHARPIN TSPAN8 TTN PAX5 LINC00207 CLTC
ANK1 RPS18P12 UPF2 SSBP1 MRO MAGEA3 TNFRSF1B CYP1A1 CXCL16 KDM3A RPS18 CRYZ MCAM OXA1L TPM1 TGM2 HLA-DRB1 CTSF PCSK2 IRAK4
